Phenotype: chemical compound accumulation: increased (sterol ester)
Species: Saccharomyces cerevisiae S288C
Database: Saccharomyces Genome Database phenotype annotations
Parent terms: is a chemical compound accumulation: increased

Genes whose perturbation gives this phenotype (25):
- SKM1 (putative serine/threonine protein kinase SKM1): null, classical genetics, anaerobic conditions, mimicked by hem1 null PMID:19793923
- PHO89 (Pho89p): null, classical genetics, 155-170% increase in the levels of sterol ester relative to wt PMID:32462239
- CST26 (putative acyltransferase): null, classical genetics, percentage of neutral lipid, steryl ester, is slightly elevated relative to wildtype PMID:19796168
- BRL1 (Brl1p): conditional, classical genetics, permissive temperature (24°C), similar results with brl1-2 PMID:26432634
- PHO84 (phosphate transporter PHO84): null, classical genetics, 155-170% increase in the levels of sterol ester relative to wt PMID:32462239
- PHO91 (Pho91p): null, classical genetics, 155-170% increase in the levels of sterol ester relative to wt PMID:32462239
- UBX2 (Ubx2p): null, classical genetics PMID:22454508
- MNN11 (alpha-1,6-mannosyltransferase): null, classical genetics, cells in early stationary phase PMID:19708857
- MNN10 (alpha-1,6-mannosyltransferase): null, classical genetics, cells in early stationary phase PMID:19708857
- SND3 (Snd3p): null, classical genetics, 155-170% increase in the levels of sterol ester relative to wt PMID:32462239
- CHO1 (CDP-diacylglycerol-serine O-phosphatidyltransferase): null, classical genetics, 30% increase in the cellular levels of sterol ester PMID:41474610
- STE20 (mitogen-activated protein kinase kinase kinase kinase STE20): null, classical genetics, anaerobic conditions, mimicked by hem1 null PMID:19793923
- LPL1 (putative hydrolase): overexpression, classical genetics PMID:25014274
- RER2 (ditrans,polycis-polyprenyl diphosphate synthase): null, classical genetics, phenotype is complemented by expression of the human homolog PMID:24868093
- HRD1 (E3 ubiquitin-protein ligase HRD1): null, classical genetics, cells in early stationary phase PMID:19708857
- PEX31 (peroxisome biogenesis protein): null, classical genetics, high glucose, increase in sterol ester levels at glucose repletion, as opposed to wt cells where this is only obse PMID:41132095
- IST2 (Ist2p): null, classical genetics, ~15% increase in the cellular levels of sterol ester PMID:41474610
- PHO87 (SPX domain-containing inorganic phosphate transporter): null, classical genetics, 155-170% increase in the levels of sterol ester relative to wt PMID:32462239
- ANP1 (Anp1p): null, classical genetics, cells in early stationary phase PMID:19708857
- PHO86 (Pho86p): null, classical genetics, 190% increase in the levels of sterol ester relative to wt PMID:32462239
- TUM1 (thiosulfate sulfurtransferase): null, classical genetics PMID:28830344
- CLA4 (serine/threonine protein kinase CLA4): null, classical genetics, anaerobic conditions, mimicked by hem1 null PMID:19793923
- SSM4 (E3 ubiquitin-protein ligase SSM4): null, classical genetics, cells in early stationary phase PMID:19708857
- TGL1 (sterol esterase): null, classical genetics, ketoconazole added to deplete sterols (4 ug/ml), steryl ester mobilization completed at 8 hours vs. 4 hours for wild-type PMID:15922657; null, classical genetics, MMGluc medium (sterol-free), with terbinafine added to inhib PMID:19111628
- PMR1 (Ca(2+)/Mn(2+)-transporting P-type ATPase PMR1): null, classical genetics, cells in early stationary phase PMID:19708857
